Compound: THIORPHAN
Species: Homo sapiens
Database: Probes & Drugs

Targets (8):
- ACE (angiotensin I converting enzyme): biochemical pActivity 6.89
- ALDH1A1 (aldehyde dehydrogenase 1 family member A1): biochemical pActivity 4.8
- CHRM1 (cholinergic receptor muscarinic 1): biochemical pActivity 4.95
- FFP: biochemical pActivity 4.45
- HPGD (15-hydroxyprostaglandin dehydrogenase): biochemical pActivity 5.1
- HSD17B10 (hydroxysteroid 17-beta dehydrogenase 10): biochemical pActivity 4.7
- MAPK1 (mitogen-activated protein kinase 1): biochemical pActivity 4.8
- MME (membrane metalloendopeptidase): inhibitor; biochemical pActivity 8.72
